GOBP_SULFUR_OXIDATION
Mus musculus, MSigDB 2026.2.Mm, GO biological process

sulfur oxidation

Exact source: GO:0019417

Members (5):
Fmo2, Mical1, Mical3, Mical2, Fmo1
